# Coffin-Siris syndrome

Organism: Homo sapiens
Source: DisGeNET, curated associations
Class: Disease or Syndrome

Associated genes (13):
- ARID1B (AT-rich interaction domain 1B): score 1.00; CLINGEN, CTD, GENOMICS_ENGLAND; 7 papers
- ARID1A (AT-rich interaction domain 1A): score 0.73; CTD, GENOMICS_ENGLAND; 1 papers
- SMARCE1 (SWI/SNF related BAF chromatin remodeling complex subunit E1): score 0.67; CTD, GENOMICS_ENGLAND, ORPHANET; 3 papers
- SOX11 (SRY-box transcription factor 11): score 0.66; CTD, GENOMICS_ENGLAND, ORPHANET; 1 papers
- SMARCA1 (SNF2 related chromatin remodeling ATPase 1): score 0.57; CLINGEN, GENOMICS_ENGLAND; 2 papers
- SMARCA4 (SWI/SNF related BAF chromatin remodeling complex subunit ATPase 4): score 0.57; CTD, GENOMICS_ENGLAND; 1 papers
- SMARCB1 (SWI/SNF related BAF chromatin remodeling complex subunit B1): score 0.57; CTD, GENOMICS_ENGLAND; 1 papers
- SMARCA2 (SWI/SNF related BAF chromatin remodeling complex subunit ATPase 2): score 0.53; CTD, GENOMICS_ENGLAND; 1 papers
- DPF2 (double PHD fingers 2): score 0.33; ORPHANET; 1 papers
- PHF6 (PHD finger protein 6): score 0.33; GENOMICS_ENGLAND; 0 papers
- ARID2 (AT-rich interaction domain 2): score 0.33; ORPHANET; 1 papers
- SMARCC2 (SWI/SNF related BAF chromatin remodeling complex subunit C2): score 0.30; ORPHANET; 1 papers
- SOX4 (SRY-box transcription factor 4): score 0.30; ORPHANET; 1 papers

UMLS: C0265338
